# CBC173 (AGAP3)

Organism: Homo sapiens
Source: Harmonizome dataset NURSA Protein Complexes
Set type: protein complex
Association: protein-protein complex associations by identification of protein in complex recovered using IP-MS
Measurement: protein complex by immuno-precipitation followed by mass spectrometry

Genes (129):
- ACTC1 (actin alpha cardiac muscle 1)
- ACTR5 (actin related protein 5)
- AGAP1 (ArfGAP with GTPase domain, ankyrin repeat and PH domain 1)
- AGAP3 (ArfGAP with GTPase domain, ankyrin repeat and PH domain 3)
- ALYREF (Aly/REF export factor)
- BCAS2 (BCAS2 pre-mRNA processing factor)
- CAD (carbamoyl-phosphate synthetase 2, aspartate transcarbamylase, and dihydroorotase)
- CD2BP2 (CD2 cytoplasmic tail binding protein 2)
- CDC5L (cell division cycle 5 like)
- CDK9 (cyclin dependent kinase 9)
- CHD8 (chromodomain helicase DNA binding protein 8)
- CPSF1 (cleavage and polyadenylation specific factor 1)
- DDB1 (damage specific DNA binding protein 1)
- DDX17 (DEAD-box helicase 17)
- DDX3X (DEAD-box helicase 3 X-linked)
- DDX46 (DEAD-box helicase 46)
- DDX5 (DEAD-box helicase 5)
- DDX52 (DExD-box helicase 52)
- DHX15 (DEAH-box helicase 15)
- DIAPH3 (diaphanous related formin 3)
- DLD (dihydrolipoamide dehydrogenase)
- DLST (dihydrolipoamide S-succinyltransferase)
- DSP (desmoplakin)
- DYNC1H1 (dynein cytoplasmic 1 heavy chain 1)
- DYNC1LI1 (dynein cytoplasmic 1 light intermediate chain 1)
- DYNC1LI2 (dynein cytoplasmic 1 light intermediate chain 2)
- EFTUD2 (elongation factor Tu GTP binding domain containing 2)
- EIF2S1 (eukaryotic translation initiation factor 2 subunit alpha)
- EOMES (eomesodermin)
- ERCC2 (ERCC excision repair 2, TFIIH core complex helicase subunit)
- FER1L5 (fer-1 like family member 5)
- FHL3 (four and a half LIM domains 3)
- FNBP4 (formin binding protein 4)
- FUS (FUS DNA/RNA binding protein)
- GTF2H2B (general transcription factor IIH subunit 2B (pseudogene))
- GTF2H3 (general transcription factor IIH subunit 3)
- GTF2H4 (general transcription factor IIH subunit 4)
- HCFC1 (host cell factor C1)
- HEATR1 (HEAT repeat containing 1)
- HLTF (helicase like transcription factor)
- HNRNPA1 (heterogeneous nuclear ribonucleoprotein A1)
- HNRNPA2B1 (heterogeneous nuclear ribonucleoprotein A2/B1)
- HNRNPD (heterogeneous nuclear ribonucleoprotein D)
- HNRNPK (heterogeneous nuclear ribonucleoprotein K)
- HNRNPM (heterogeneous nuclear ribonucleoprotein M)
- HNRNPU (heterogeneous nuclear ribonucleoprotein U)
- HRNR (hornerin)
- HSP90AA1 (heat shock protein 90 alpha family class A member 1)
- HSP90AB1 (heat shock protein 90 alpha family class B member 1)
- HSPA1B (heat shock protein family A (Hsp70) member 1B)
- HSPA1L (heat shock protein family A (Hsp70) member 1 like)
- HSPA5 (heat shock protein family A (Hsp70) member 5)
- HSPA6 (heat shock protein family A (Hsp70) member 6)
- HSPA8 (heat shock protein family A (Hsp70) member 8)
- HSPB1 (heat shock protein family B (small) member 1)
- IQGAP1 (IQ motif containing GTPase activating protein 1)
- KIF23 (kinesin family member 23)
- KIFC1 (kinesin family member C1)
- LAMC3 (laminin subunit gamma 3)
- LOC649201
- MATR3 (matrin 3)
- MDC1 (mediator of DNA damage checkpoint 1)
- MED30 (mediator complex subunit 30)
- MKI67 (marker of proliferation Ki-67)
- MYG1 (MYG1 exonuclease)
- NOLC1 (nucleolar and coiled-body phosphoprotein 1)
- NONO (non-POU domain containing octamer binding)
- NOP56 (NOP56 ribonucleoprotein)
- NUMA1 (nuclear mitotic apparatus protein 1)
- OGDH (oxoglutarate dehydrogenase)
- OGDHL (oxoglutarate dehydrogenase L)
- PACSIN3 (protein kinase C and casein kinase substrate in neurons 3)
- PARP1 (poly(ADP-ribose) polymerase 1)
- PCBP1 (poly(rC) binding protein 1)
- PCBP2 (poly(rC) binding protein 2)
- PHF8 (PHD finger protein 8)
- POLDIP3 (DNA polymerase delta interacting protein 3)
- POLR1A (RNA polymerase I subunit A)
- POLR1B (RNA polymerase I subunit B)
- POLR1C (RNA polymerase I and III subunit C)
- POLR1E (RNA polymerase I subunit E)
- POLR1G (RNA polymerase I subunit G)
- POLR2E (RNA polymerase II, I and III subunit E)
- PRC1 (protein regulator of cytokinesis 1)
- PRDX1 (peroxiredoxin 1)
- PRDX2 (peroxiredoxin 2)
- PRPF40A (pre-mRNA processing factor 40A)
- PRPF8 (pre-mRNA processing factor 8)
- PSPC1 (paraspeckle component 1)
- PTBP1 (polypyrimidine tract binding protein 1)
- RACGAP1 (Rac GTPase activating protein 1)
- RAD50 (RAD50 double strand break repair protein)
- RAVER1 (ribonucleoprotein, PTB binding 1)
- RBBP7 (RB binding protein 7, chromatin remodeling factor)
- RBM25 (RNA binding motif protein 25)
- RBM39 (RNA binding motif protein 39)
- RBMXL1 (RBMX like 1)
- RFC1 (replication factor C subunit 1)
- RFC2 (replication factor C subunit 2)
- RFC3 (replication factor C subunit 3)
- RFC4 (replication factor C subunit 4)
- RPRD2 (regulation of nuclear pre-mRNA domain containing 2)
- RUVBL1 (RuvB like AAA ATPase 1)
- RUVBL2 (RuvB like AAA ATPase 2)
- SCAF4 (SR-related CTD associated factor 4)
- SF3B3 (splicing factor 3b subunit 3)
- SFPQ (splicing factor proline and glutamine rich)
- SNRNP200 (small nuclear ribonucleoprotein U5 subunit 200)
- SNRPB2 (small nuclear ribonucleoprotein polypeptide B2)
- SYMPK (symplekin scaffold protein)
- SYNCRIP (synaptotagmin binding cytoplasmic RNA interacting protein)
- TBL3 (transducin beta like 3)
- TCOF1 (treacle ribosome biogenesis factor 1)
- TOP1 (DNA topoisomerase I)
- TOP2A (DNA topoisomerase II alpha)
- TOP2B (DNA topoisomerase II beta)
- TPX2 (TPX2 microtubule nucleation factor)
- TRPM7 (transient receptor potential cation channel subfamily M member 7)
- TUBA1B (tubulin alpha 1b)
- TUBA3E (tubulin alpha 3e)
- TUBA4A (tubulin alpha 4a)
- TUBB (tubulin beta class I)
- TUBB2A (tubulin beta 2A class IIa)
- TUBB4B (tubulin beta 4B class IVb)
- U2AF1 (U2 small nuclear RNA auxiliary factor 1)
- UBE2Q1 (ubiquitin conjugating enzyme E2 Q1)
- UBTF (upstream binding transcription factor)
- USP39 (ubiquitin specific peptidase 39)
- WDR36 (WD repeat domain 36)
